# interleukin-11-mediated signaling pathway (GO:0038154)

Organism: Homo sapiens
Source: miEAA, GO Annotations indirect mature

microRNAs (186):
hsa-let-7a-5p hsa-let-7c-5p hsa-let-7e-5p hsa-miR-1-3p hsa-miR-106a-5p hsa-miR-106b-5p hsa-miR-107 hsa-miR-1178-3p hsa-miR-1181 hsa-miR-1234-3p hsa-miR-124-3p hsa-miR-124-5p hsa-miR-125a-5p hsa-miR-125b-5p hsa-miR-1277-5p hsa-miR-128-3p hsa-miR-1288-5p hsa-miR-1303 hsa-miR-130b-3p hsa-miR-134-5p hsa-miR-138-2-3p hsa-miR-142-3p hsa-miR-148a-3p hsa-miR-155-5p hsa-miR-15b-5p
hsa-miR-17-5p hsa-miR-181a-5p hsa-miR-190a-3p hsa-miR-190a-5p hsa-miR-190b-5p hsa-miR-192-5p hsa-miR-200a-3p hsa-miR-204-5p hsa-miR-20a-5p hsa-miR-20b-3p hsa-miR-20b-5p hsa-miR-21-3p hsa-miR-21-5p hsa-miR-211-5p hsa-miR-215-5p hsa-miR-223-3p hsa-miR-223-5p hsa-miR-2355-3p hsa-miR-23a-3p hsa-miR-23b-3p hsa-miR-25-3p hsa-miR-29b-1-5p hsa-miR-29b-3p hsa-miR-302c-3p hsa-miR-30a-5p
hsa-miR-30b-5p hsa-miR-30c-5p hsa-miR-30d-5p hsa-miR-30e-5p hsa-miR-3118 hsa-miR-3137 hsa-miR-3164 hsa-miR-3177-5p hsa-miR-3199 hsa-miR-32-5p hsa-miR-323a-3p hsa-miR-329-3p hsa-miR-335-5p hsa-miR-337-3p hsa-miR-340-5p hsa-miR-346 hsa-miR-362-3p hsa-miR-363-3p hsa-miR-365a-5p hsa-miR-365b-5p hsa-miR-367-3p hsa-miR-371b-3p hsa-miR-373-3p hsa-miR-375-3p hsa-miR-379-5p
hsa-miR-3908 hsa-miR-3924 hsa-miR-3941 hsa-miR-3942-5p hsa-miR-410-5p hsa-miR-4252 hsa-miR-4270 hsa-miR-4272 hsa-miR-4328 hsa-miR-4438 hsa-miR-4441 hsa-miR-4473 hsa-miR-449b-3p hsa-miR-4501 hsa-miR-4516 hsa-miR-4650-3p hsa-miR-4661-5p hsa-miR-4684-5p hsa-miR-4685-5p hsa-miR-4703-5p hsa-miR-4720-3p hsa-miR-4729 hsa-miR-4766-3p hsa-miR-4768-5p hsa-miR-4778-3p
hsa-miR-4778-5p hsa-miR-4782-5p hsa-miR-4789-5p hsa-miR-4804-3p hsa-miR-488-5p hsa-miR-500b-3p hsa-miR-5011-5p hsa-miR-511-3p hsa-miR-512-3p hsa-miR-516b-5p hsa-miR-519a-3p hsa-miR-519d-3p hsa-miR-520c-3p hsa-miR-520f-3p hsa-miR-544a hsa-miR-548a-5p hsa-miR-548ab hsa-miR-548ad-5p hsa-miR-548ae-5p hsa-miR-548ak hsa-miR-548am-5p hsa-miR-548ap-5p hsa-miR-548aq-5p hsa-miR-548ar-5p hsa-miR-548as-5p
hsa-miR-548au-5p hsa-miR-548av-5p hsa-miR-548ay-5p hsa-miR-548b-5p hsa-miR-548bb-5p hsa-miR-548c-5p hsa-miR-548d-5p hsa-miR-548h-5p hsa-miR-548i hsa-miR-548j-5p hsa-miR-548k hsa-miR-548l hsa-miR-548n hsa-miR-548o-5p hsa-miR-548p hsa-miR-548w hsa-miR-548y hsa-miR-5581-3p hsa-miR-5589-3p hsa-miR-559 hsa-miR-5681a hsa-miR-5706 hsa-miR-590-3p hsa-miR-603 hsa-miR-6073
hsa-miR-6074 hsa-miR-615-3p hsa-miR-618 hsa-miR-6507-3p hsa-miR-6754-5p hsa-miR-676-3p hsa-miR-6760-5p hsa-miR-6762-3p hsa-miR-6789-3p hsa-miR-6807-5p hsa-miR-6809-3p hsa-miR-6820-3p hsa-miR-6833-3p hsa-miR-6837-5p hsa-miR-6845-3p hsa-miR-6867-5p hsa-miR-6871-3p hsa-miR-6872-3p hsa-miR-6875-3p hsa-miR-6878-5p hsa-miR-7110-3p hsa-miR-7113-5p hsa-miR-7151-3p hsa-miR-7158-5p hsa-miR-7852-3p
hsa-miR-8052 hsa-miR-8054 hsa-miR-8485 hsa-miR-874-3p hsa-miR-877-3p hsa-miR-892a hsa-miR-9-5p hsa-miR-922 hsa-miR-92a-3p hsa-miR-92b-3p hsa-miR-93-5p
